PD226083
Homo sapiens, Probes & Drugs

Targets (7):
- GAA (alpha glucosidase): biochemical pActivity 4.4
- KMT2A (lysine methyltransferase 2A): biochemical pActivity 4.55
- L3MBTL1 (L3MBTL histone methyl-lysine binding protein 1): biochemical pActivity 5.35
- MAPT (microtubule associated protein tau): biochemical pActivity 4.9
- MEN1 (menin 1): biochemical pActivity 4.55
- RORC (RAR related orphan receptor C): biochemical pActivity 6.52
- USP2 (ubiquitin specific peptidase 2): biochemical pActivity 4.95
